Organism: Rattus norvegicus
Source: miEAA, GO Annotations indirect mature

microRNAs (12):
rno-miR-27b-3p rno-miR-212-3p rno-miR-133a-3p rno-miR-29a-3p rno-miR-132-3p rno-miR-190a-5p rno-miR-29b-3p rno-miR-182 rno-miR-203a-3p rno-miR-150-5p rno-miR-30e-5p rno-miR-107-3p

microRNA set: response to dexamethasone (GO:0071548)
